# aspartic-type endopeptidase activity

Organism: Xenopus tropicalis
Source: Gene Ontology annotations
Aspect: molecular function
Evidence codes: IBA biological aspect of ancestor; IEA electronic annotation; ISS sequence or structural similarity

Catalysis of the hydrolysis of internal, alpha-peptide bonds in a polypeptide chain by a mechanism in which a water molecule bound by the side chains of aspartic residues at the active center acts as a nucleophile.

Genes annotated directly (3):
- nrip3 (nuclear receptor interacting protein 3): enables, IBA
- nrip2 (nuclear receptor interacting protein 2): enables, IBA
- ddi2 (DNA damage inducible 1 homolog 2): enables, IEA; ISS PMID:27528193

Genes annotated directly: enables, IEA; IBA (15):
- MGC108380 (MGC108380 protein)
- pga4 (pepsinogen 4, group I (pepsinogen A))
- LOC101733630 (cathepsin D)
- ctsd (cathepsin D)
- LOC116410386 (cathepsin D-like)
- bace1 (beta-site APP-cleaving enzyme 1)
- ctse (cathepsin E)
- LOC100493461 (cathepsin E)
- LOC613063 (cathepsin D-like)
- LOC101732307 (pepsin A)
- pgc.2 (progastricsin gene 2)
- LOC101735147 (cathepsin D)
- napsa (napsin A aspartic peptidase)
- ren (renin)
- bace2 (beta-secretase 2)

Genes annotated directly: enables, IEA (28):
LOC116411687, LOC116407661, psen1, LOC116406720, LOC116408824, LOC116412356, LOC105948087, LOC116410219, LOC101735039, psen2, LOC108647431, LOC105948353, LOC116411595, LOC116406901, LOC101732611, LOC108645679, LOC101734307, pgc, LOC116411644, XB964428, LOC100494601, LOC116410983, LOC101733980, pgc.3, LOC105947537,
LOC116406519, LOC101733107, LOC108644818

Further genes annotated to more specific terms (4):
hm13, sppl2a, sppl2b, sppl3

Identifier: GO:0004190
Synonyms: aspartic endopeptidase activity
Parent terms: is a endopeptidase activity; is a aspartic-type peptidase activity
Child terms with annotated genes: aspartic endopeptidase activity, intramembrane cleaving (6)
